Organism: Xenopus laevis
Source: Gene Ontology annotations
Aspect: molecular function
Evidence codes: IEA electronic annotation

Genes annotated directly: enables, IEA (4):
rflna.L, rflna.S, rflnb.L, rflnb.S

GO term: filamin binding
Binding to a filamin, any member of a family of high molecular mass cytoskeletal proteins that crosslink actin filaments to form networks and stress fibers. Filamins contain an amino-terminal alpha-actinin-like actin binding domain, which is followed by a rod-domain composed of 4 to 24 100-residue repetitive segments including a carboxy-terminal dimerization domain.
Identifier: GO:0031005
Synonyms: filamin C binding; filamin-B binding
Parent terms: is a cytoskeletal protein binding
